# regulation of type II interferon production

Organism: Canis lupus familiaris
Source: Gene Ontology annotations
Aspect: biological process
Evidence codes: IEA electronic annotation

Any process that modulates the frequency, rate, or extent of interferon-gamma production. Interferon-gamma is also known as type II interferon.

Genes annotated directly: involved in, IEA (6):
UFSP2, ISG15, CD276, CCR7, UFC1, UBA5

Further genes annotated to more specific terms (40):
FZD5, TLR4, LGALS9, TLR8, FADD, HAVCR2, NR1H4, TXK, ZFPM1, CD2, PYCARD, F2RL1, TLR3, IL36RN, IL12B, TLR9, SLAMF1, IL23A, WNT5A, ZP3, IL23R, VSIR, IL1B, ISL1, IL12A,
IL18R1, CEBPG, PRNP, IL12RB1, HMGB1, CRTAM, IL27, RARA, HSPD1, A0A8I3Q4C9, GAS6, FOXP3, IL18, CCR2, IL12RB2

Identifier: GO:0032649
Synonyms: regulation of interferon-gamma production
Parent terms: is a regulation of cytokine production
Regulates: regulates type II interferon production
Child terms with annotated genes: negative regulation of type II interferon production (12); positive regulation of type II interferon production (32)
